Organism: Gallus gallus
Source: Gene Ontology annotations
Aspect: biological process
Evidence codes: IEA electronic annotation

Genes annotated directly (1):
- A0A8V0Z5C8: involved in, IEA

Further genes annotated to more specific terms (24):
- GDF2 (growth differentiation factor 2)
- LHX1 (LIM homeobox 1)
- BMP4 (bone morphogenetic protein 4)
- WT1 (Wilms tumor 1)
- SOX9 (SRY-box 9)
- TBX2 (T-box transcription factor 2)
- FGF10 (fibroblast growth factor 10)
- TIE1 (tyrosine kinase with immunoglobulin like and EGF like domains 1)
- SLIT2 (slit guidance ligand 2)
- SEMA3E (semaphorin 3E)
- CTSZ (cathepsin Z)
- PKD1 (polycystin 1, transient receptor potential channel interacting)
- DLL4 (delta like canonical Notch ligand 4)
- COL4A1 (collagen type IV alpha 1 chain)
- CTSH (cathepsin H)
- TMEM59L (transmembrane protein 59 like)
- PAX2 (paired box 2)
- ETS2 (ETS proto-oncogene 2, transcription factor)
- SFRP2 (secreted frizzled related protein 2)
- PAK1 (p21 (RAC1) activated kinase 1)
- ATVR1 (serine/threonine-protein kinase receptor)
- HS3ST3A1 (heparan sulfate-glucosamine 3-sulfotransferase 3B1)
- FGF1 (fibroblast growth factor 1)
- TCF21 (transcription factor 21)

GO term: morphogenesis of a branching epithelium
The process in which the anatomical structures of a branched epithelium are generated and organized.
Identifier: GO:0061138
Parent terms: is a morphogenesis of a branching structure; is a morphogenesis of an epithelium
Child terms with annotated genes: branching morphogenesis of an epithelial tube (24); dichotomous subdivision of an epithelial terminal unit (1); branch elongation of an epithelium (1)
